WAY-616632
Homo sapiens, Probes & Drugs

Targets (9):
- KDM4E (lysine demethylase 4E): biochemical pActivity 4.6
- KMT2A (lysine methyltransferase 2A): biochemical pActivity 4.5
- MEN1 (menin 1): biochemical pActivity 4.5
- ALDH1A1 (aldehyde dehydrogenase 1 family member A1): biochemical pActivity 4.5
- AMPC: biochemical pActivity 5.15
- LMNA (lamin A/C): biochemical pActivity 4.45
- RORC (RAR related orphan receptor C): biochemical pActivity 5.5
- CASP7 (caspase 7): biochemical pActivity 4.9
- CASP1 (caspase 1): biochemical pActivity 4.9
